Organism: Gallus gallus
Source: Gene Ontology annotations
Aspect: biological process
Evidence codes: IBA biological aspect of ancestor; IEA electronic annotation; ISS sequence or structural similarity

Genes annotated directly (2):
- GRIN2B (glutamate ionotropic receptor NMDA type subunit 2B): involved in, ISS
- PLCB1 (phospholipase C beta 1): involved in, IBA; IEA

Genes annotated directly: involved in, IEA (19):
FGF13, CHRNB2, PSEN1, SYT4, SYT11, GHSR, ATXN1, EIF4EBP2, SLC8A2, NETO1, PLK2, LGMN, ATXN1L, SLC1A1, COX16, BLOC1S6, FOXO6, ATAD1, MAP1A

Further genes annotated to more specific terms (10):
A0A8V0XVE9, ARC, CAMK2N1, CAMK4, CPEB3, CUX2, EGR1, LOC101748577, RELN, RGS14

GO term: memory
The activities involved in the mental information processing system that receives (registers), modifies, stores, and retrieves informational stimuli. The main stages involved in the formation and retrieval of memory are encoding (processing of received information by acquisition), storage (building a permanent record of received information as a result of consolidation) and retrieval (calling back the stored information and use it in a suitable way to execute a given task).
Identifier: GO:0007613
Parent terms: is a learning or memory
Child terms with annotated genes: short-term memory (1); long-term memory (9)
